Set: PMC7149109 F1
Species: Homo sapiens
Database: Enrichr library PFOCR Pathways 2023
Study: PMC7149109
Set type: genes read from a pathway figure of a published paper
Resource: https://pfocr.wikipathways.org/

Genes (22):
APCS IFIT3 IFIT3B IFNAR1 IFNAR2 IFNLR1 IL10RB IRF3 IRF7 IRF9 JAK1 MAVS MYD88 STAT1 STAT2 TBK1 TK2 TLR3 TLR7 TRAF3 TRAF6 TYK2
